Disease: Hyperpigmentation
Species: Homo sapiens
Database: Comparative Toxicogenomics Database
Identifier: MESH:D017495

Marker or mechanism genes (4):
- CREB1 (cAMP responsive element binding protein 1): PMID 26443706
- AHR (aryl hydrocarbon receptor): PMID 28029781
- SLC29A3 (solute carrier family 29 member 3): PMID 19336477, 20140240
- RPL27A (ribosomal protein L27a): PMID 21674502
